Relations of Homo sapiens SRSF1 in MSigDB transcription factor motif sets, through Pathway Commons

SRSF1 has its expression controlled by ATF2; ATF4; ATF6; CEBPD; CREB1; E2F1; E2F4; E4F1; FOXO1; GATA1; HIF1A; HSF1; HSF2; MECOM; NRF1; PAX4; POU2F1; RB1; TFDP1; TFDP2; XBP1; YY1.